Compound: Zuclopenthixol
Species: Homo sapiens
Database: DSigDB
Evidence: PubChem bioassay activity

Targets (1):
- CYP1A2 (cytochrome P450 family 1 subfamily A member 2)
